ISOOSAJIN
Homo sapiens, Probes & Drugs

Targets (10):
- AMPC: biochemical pActivity 5.05
- FTL (ferritin light chain): biochemical pActivity 5.05
- KDM4E (lysine demethylase 4E): biochemical pActivity 4.45
- LMNA (lamin A/C): biochemical pActivity 4.55
- MAPT (microtubule associated protein tau): biochemical pActivity 4.6
- NPSR1 (neuropeptide S receptor 1): biochemical pActivity 5.0
- PHKA2 (phosphorylase kinase regulatory subunit alpha 2): biochemical pActivity 5.35
- PKM (pyruvate kinase M1/2): biochemical pActivity 4.8
- POLB (DNA polymerase beta): biochemical pActivity 4.95
- REP: biochemical pActivity 5.49
